Organism: Candida dubliniensis CD36
Source: Gene Ontology annotations
Aspect: cellular component
Evidence codes: IEA electronic annotation

Genes annotated directly (1):
- CD36_07670 (uncharacterized protein): part of, IEA

GO term: tRNA-specific adenosine-34 deaminase complex
A protein complex that possesses tRNA-specific adenosine-34 deaminase activity. In eukaryotes the complex is a heterodimer; the subunits are known as Tad2p and Tad3p in yeasts and Adat2 and Adat3 in human.
Identifier: GO:0052718
Synonyms: tRNA-A34 deaminase complex
Parent terms: is a intracellular protein-containing complex; is a catalytic complex
